Gene list: GOBP_PROTEIN_LOCALIZATION_TO_PLASMA_MEMBRANE
Species: Homo sapiens
Database: MSigDB 2026.2.Hs, GO biological process
Description: protein localization to plasma membrane
Exact source: GO:0072659

Members (273):
ABCA12, ABI3, ACSL3, ACTB, ACTN2, AGR2, AKAP5, AKT1, ALDH7A1, AMN, ANK1, ANK2, ANK3, ANXA13, AP2M1, AP3B1, APPL1, AR, ARF6, ARFRP1, ARHGAP44, ARHGEF16, ATP1B1, ATP1B3, ATP2B4,
ATP2C1, ATP6AP1, BAG4, BBS1, BBS2, BCL2L1, BLOC1S6, BLZF1, BSG, C2CD5, CACNB2, CACNB3, CAMK2A, CAMK2B, CAMK2D, CAMK2G, CAV3, CCDC88A, CD81, CDH1, CDK5, CIB1, CLIP3, CLN3, CLTC,
CNPY4, CNST, CRB3, CSK, DAB2, DENND4C, DLG1, DPP10, DPP6, DSG1, DUOXA1, DUOXA2, EFR3A, EFR3B, EGFR, EHD1, EHD2, EHD3, EHD4, EMP2, EPB41L3, EPHA2, EPHA3, EPHB2, EXOC5,
EZR, F11R, FCHO2, FGF13, FLNA, FLOT1, FLOT2, FYB1, FYB2, GAK, GAS6, GBP1, GGA1, GGA2, GGA3, GOLGA4, GOLGA7, GOLPH3, GOLPH3L, GPER1, GPR158, GPR179, GRIP1, GRIP2, GRIPAP1,
HSP90B1, HYCC1, HYCC2, IFNG, IKBKB, INPP5K, INS, ITGA3, ITGB1, ITGB1BP1, JUP, KAT2A, KCNB1, KCNB2, KCNIP3, KCNIP4, KIF13A, KIF5B, KRT18, LDLRAP1, LGALS13, LGALS3, LRP1, LRP6, LRRC15,
LRRC7, LYPLA1, LYPLAL1, MACF1, MAP7, MESD, MEST, MIR223, MMP14, MRAP, MRAP2, MYO1F, MYO5A, NHERF1, NHERF2, NHERF4, NKD2, NRXN1, NSF, NSG1, NUMB, OPTN, P2RY1, PACS1, PACS2,
PACSIN1, PALM, PALS1, PDPK1, PDZK1, PDZK1P1, PGRMC1, PHAF1, PICALM, PID1, PIGW, PIK3R1, PIP5K1A, PKDCC, PKP1, PKP2, PKP3, PLEKHF1, PLS1, PPFIA1, PPIL2, PPP1R9B, PPP2R5A, PRAM1, PREPL,
PRKAA1, PRKACA, PRKCE, PRKCH, PRKCI, PRKCZ, PRKG2, PRNP, PRPH2, PTCH1, PTPN9, RAB10, RAB11A, RAB11FIP2, RAB11FIP3, RAB13, RAB26, RAB31, RAB34, RAB7A, RAB8A, RACK1, RAMP1, RAMP2, RAMP3,
RANGRF, RAP1A, RDX, RHOG, RHOQ, RILPL1, RILPL2, ROCK1, ROCK2, RSC1A1, S100A10, SCN3B, SCP2, SCRIB, SESN2, SFN, SIRT6, SLMAP, SMURF1, SNAP23, SORBS1, SORL1, SPTBN1, SPTBN4, SQSTM1,
STAC, STAC2, STAC3, STX3, STX4, STXBP1, SYS1, TESC, TGFB1, TMBIM1, TMED2, TMEM150A, TMEM59, TMEM88, TNF, TNFRSF1A, TRARG1, TREM2, TSPAN14, TSPAN15, TSPAN33, TSPAN5, TTC7A, TTC7B, VAMP2,
VAMP4, VAMP5, VAMP7, VIL1, VPS35, VPS4A, VTI1B, WDR24, WDR59, WDR72, WNK1, WNK3, WNK4, WNT3A, ZDHHC2, ZDHHC22, ZDHHC23, ZDHHC3, ZDHHC4, ZDHHC5, ZDHHC7, ZDHHC8, ZFYVE27
